amino acid:monoatomic cation antiporter activity
Drosophila melanogaster, Gene Ontology annotations

Enables the transfer of a solute or solutes from one side of a membrane to the other according to the reaction: solute(out) + monoatomic cation(in) = solute(in) + monoatomic cation(out). Monoatomic cations include H+, Mg2+, Ca2+, etc.

Identifier: GO:0140848
Parent terms: is a monoatomic cation transmembrane transporter activity; is a amino acid transmembrane transporter activity; is a antiporter activity
Child terms with annotated genes: 3-sulfino-L-alanine: proton, glutamate antiporter activity (1); L-glutamate:proton antiporter activity (1); gamma-aminobutyric acid:proton antiporter activity (2)
Aspect: molecular function
Evidence codes: TAS traceable author statement

Genes annotated directly (2):
- CG16700 (uncharacterized protein): enables, TAS PMID:42067646
- CG4991 (uncharacterized protein): enables, TAS PMID:42067646

Further genes annotated to more specific terms (3):
aralar1, mah, VGAT
